ATP-dependent chromatin remodeler activity (GO:0140658)
Mus musculus, miEAA, GO Annotations indirect mature

microRNAs (53):
- mmu-let-7b-5p
- mmu-miR-10a-5p
- mmu-miR-10b-5p
- mmu-miR-1195
- mmu-miR-1199-5p
- mmu-miR-126a-5p
- mmu-miR-136-5p
- mmu-miR-15a-5p
- mmu-miR-181a-5p
- mmu-miR-181b-5p
- mmu-miR-181c-5p
- mmu-miR-181d-5p
- mmu-miR-190a-5p
- mmu-miR-1946a
- mmu-miR-1955-5p
- mmu-miR-19b-3p
- mmu-miR-204-5p
- mmu-miR-211-5p
- mmu-miR-219a-5p
- mmu-miR-26a-5p
- mmu-miR-297a-5p
- mmu-miR-298-5p
- mmu-miR-3065-5p
- mmu-miR-3082-5p
- mmu-miR-3089-5p
- mmu-miR-30e-5p
- mmu-miR-324-3p
- mmu-miR-329-3p
- mmu-miR-338-5p
- mmu-miR-339-5p
- mmu-miR-340-5p
- mmu-miR-362-3p
- mmu-miR-377-3p
- mmu-miR-378a-3p
- mmu-miR-381-3p
- mmu-miR-425-5p
- mmu-miR-466f-3p
- mmu-miR-466i-3p
- mmu-miR-466l-3p
- mmu-miR-466q
- mmu-miR-539-3p
- mmu-miR-543-3p
- mmu-miR-546
- mmu-miR-665-3p
- mmu-miR-669f-3p
- mmu-miR-706
- mmu-miR-709
- mmu-miR-758-3p
- mmu-miR-7b-5p
- mmu-miR-804
- mmu-miR-876-5p
- mmu-miR-9-5p
- mmu-miR-99a-5p
